late larval lethal WBPhenotype:0000058
Caenorhabditis elegans, WormEnrichr library Phenotypes WormBase 2018

Set type: genes associated with a phenotype

Genes (126):
21ur-14649 aptf-2 bli-4 C05G5.7 col-125 cyd-1 dpy-23 exos-4.2 F53E2.2 gck-4 gex-2 hcp-6 ints-1 K07F5.14 knl-2 leo-1 let-1 let-111 let-116 let-122 let-123 let-126 let-136 let-138 let-151
let-155 let-156 let-161 let-309 let-311 let-312 let-319 let-335 let-345 let-346 let-347 let-349 let-352 let-360 let-363 let-387 let-390 let-391 let-399 let-403 let-408 let-411 let-415 let-416 let-421
let-428 let-502 let-504 let-505 let-506 let-508 let-515 let-52 let-520 let-521 let-528 let-53 let-536 let-540 let-543 let-549 let-56 let-587 let-592 let-60 let-600 let-61 let-626 let-63 let-635
let-637 let-64 let-643 let-644 let-649 let-69 let-7 let-72 let-768 let-78 let-84 let-852 let-91 let-96 let-974 let-98 lin-3 lin-40 lsy-13 mek-2 mel-46 mir-4932 mix-1 mlt-3 mlt-9
mua-6 nars-1 nekl-2 nekl-3 nhr-8 noca-1 pat-10 pqn-27 pro-2 ptr-4 ptrn-1 qua-1 smg-6 smn-1 sor-1 ssl-1 T26A8.4 teg-4 unc-15 unc-60 unc-73 vha-5 vps-36 wdr-46 xrn-1
ZK795.3
